Organism: Homo sapiens
Source: Harmonizome dataset GO Biological Process Annotations 2023
Set type: biological process
Association: gene-biological process associations from curated gene annotations
Measurement: association by literature curation

Genes (26):
- ACAT1 (acetyl-CoA acetyltransferase 1)
- ACLY (ATP citrate lyase)
- ACOT1 (acyl-CoA thioesterase 1)
- ACOT12 (acyl-CoA thioesterase 12)
- ACOT2 (acyl-CoA thioesterase 2)
- ACOT4 (acyl-CoA thioesterase 4)
- ACOT6 (acyl-CoA thioesterase 6)
- ACOT7 (acyl-CoA thioesterase 7)
- ACOT8 (acyl-CoA thioesterase 8)
- ACOT9 (acyl-CoA thioesterase 9)
- ACSF2 (acyl-CoA synthetase family member 2)
- ACSL6 (acyl-CoA synthetase long chain family member 6)
- ACSM1 (acyl-CoA synthetase medium chain family member 1)
- ACSM2A (acyl-CoA synthetase medium chain family member 2A)
- ACSM2B (acyl-CoA synthetase medium chain family member 2B)
- ACSM3 (acyl-CoA synthetase medium chain family member 3)
- ACSM4 (acyl-CoA synthetase medium chain family member 4)
- ACSM5 (acyl-CoA synthetase medium chain family member 5)
- ACSM6 (acyl-CoA synthetase medium chain family member 6)
- BAAT (bile acid-CoA:amino acid N-acyltransferase)
- CROT (carnitine O-octanoyltransferase)
- GLYAT (glycine-N-acyltransferase)
- GPAT4 (glycerol-3-phosphate acyltransferase 4)
- LOC344967 (acyl-CoA thioesterase 7 pseudogene)
- MLYCD (malonyl-CoA decarboxylase)
- OXSM (3-oxoacyl-ACP synthase, mitochondrial)

Set: purine nucleoside bisphosphate metabolic process
The chemical reactions and pathways involving a purine nucleoside bisphosphate, a compound consisting of a purine base linked to a deoxyribose or ribose sugar esterified with one phosphate group attached to each of two different hydroxyl groups on the sugar. (Gene Ontology, GO_0034032)
Link: http://amigo.geneontology.org/amigo/term/GO_0034032
